Organism: Homo sapiens
Source: Harmonizome dataset ENCODE Transcription Factor Targets (part 4 of 4)
Set type: transcription factor
Association: target gene-transcription factor associations by binding of transcription factor near transcription start site of gene
Measurement: transcription factor DNA-binding by ChIP-seq

Genes, continued:
RPS29, RPS3, RPS3A, RPS4X, RPS5, RPS6, RPS6KA1, RPS6KA3, RPS6KA4, RPS6KA5, RPS6KB1, RPS6KB2, RPS6KC1, RPS7, RPS8, RPS9, RPSA, RPSA2, RPTOR, RPUSD1, RPUSD2, RPUSD3, RPUSD4, RRAGA, RRAGB,
RRAGC, RRAS, RRBP1, RREB1, RRM1, RRM2, RRM2B, RRN3, RRN3P3, RRP1, RRP12, RRP15, RRP1B, RRP36, RRP7A, RRP7BP, RRP8, RRP9, RRS1, RSAD1, RSAD2, RSBN1, RSBN1L, RSF1, RSL1D1,
RSL24D1, RSPH1, RSPH3, RSPRY1, RSRC1, RSRC2, RSRP1, RSU1, RTBDN, RTCA, RTCB, RTEL1, RTEL1-TNFRSF6B, RTF1, RTF2, RTKN, RTL10, RTL6, RTL8A, RTL8B, RTL8C, RTN2, RTN3, RTN4, RTN4IP1,
RTP4, RTRAF, RTTN, RUBCN, RUFY1, RUFY2, RUFY3, RUFY4, RUMY1, RUMY2, RUMY4, RUNDC1, RUNDC3A, RUNX1, RUNX3, RUSC1, RUSC1-AS1, RUSC2, RUSF1, RUVBL1, RUVBL2, RWDD1, RWDD2A, RWDD2B, RWDD3,
RWDD4, RXRA, RXYLT1, RYBP, RYK, RYR1, S100A1, S100A11, S100A13, S100A4, S100P, S100PBP, S100Z, S1PR2, SAAL1, SAC3D1, SACK1A, SACK1D, SACK1G, SACK1H, SACM1L, SAE1, SAFB, SAFB2, SAGE1,
SAMD1, SAMD10, SAMD11, SAMD13, SAMD3, SAMD4A, SAMD4B, SAMD5, SAMD8, SAMD9, SAMD9L, SAMHD1, SAMM50, SAMSN1, SAMTOR, SANBR, SAP130, SAP18, SAP30, SAP30BP, SAP30L, SAPCD2, SAR1A, SAR1B, SARAF,
SARDH, SARM1, SARNP, SARS1, SARS2, SART1, SART3, SASH3, SASS6, SAT1, SAT2, SATB2, SAV1, SAXO2, SAXO6, SAYSD1, SBDS, SBDSP1, SBF1, SBK2, SBNO2, SC5D, SCAF1, SCAF11, SCAF4,
SCAF8, SCAI, SCAMP1, SCAMP2, SCAMP3, SCAMP4, SCAND1, SCAND2P, SCAP, SCARB1, SCARB2, SCARNA13, SCARNA16, SCARNA17, SCARNA2, SCARNA20, SCARNA27, SCARNA3, SCARNA9, SCCPDH, SCD, SCFD1, SCFD2, SCG3, SCLT1,
SCLY, SCMH1, SCML2, SCML4, SCN11A, SCN3B, SCN5A, SCN9A, SCNM1, SCNN1A, SCO1, SCO2, SCPEP1, SCRIB, SCRN2, SCRN3, SCRT1, SCYL1, SCYL2, SCYL3, SDAD1, SDC4, SDCBP, SDCCAG8, SDE2,
SDF2, SDF2L1, SDF4, SDHA, SDHAF1, SDHAF2, SDHAF3, SDHAF4, SDHAP1, SDHAP2, SDHAP3, SDHB, SDHC, SDHD, SDR39U1, SDR42E1, SDS, SDSL, SEC11A, SEC11C, SEC13, SEC14L1, SEC14L5, SEC16A, SEC22A,
SEC22B, SEC22C, SEC23A, SEC23B, SEC23IP, SEC24A, SEC24B, SEC24B-AS1, SEC24C, SEC24D, SEC31A, SEC31B, SEC61A1, SEC61A2, SEC61B, SEC61G, SEC62, SEC63, SECISBP2, SECISBP2L, SECTM1, SEH1L, SEL1L, SEL1L3, SELENOF,
SELENOH, SELENOI, SELENOK, SELENOM, SELENON, SELENOO, SELENOS, SELENOT, SELENOW, SELPLG, SEM1, SEMA3F, SEMA3G, SEMA4B, SEMA4C, SEMA4F, SEMA5A, SEMA6B, SEMA6C, SEMA7A, SENP1, SENP2, SENP3, SENP3-EIF4A1, SENP5,
SENP6, SENP7, SEPHS1, SEPHS2, SEPSECS, SEPT5-GP1BB, SEPTIN1, SEPTIN11, SEPTIN12, SEPTIN2, SEPTIN6, SEPTIN7, SEPTIN7P2, SEPTIN7P9, SEPTIN8, SEPTIN9, SERAC1, SERBP1, SERF2, SERF2-C15ORF63, SERGEF, SERHL, SERHL2, SERINC1, SERINC3,
SERINC4, SERINC5, SERP1, SERP2, SERPINB1, SERPINB6, SERPINB9, SERPIND1, SERPINF1, SERPINH1, SERPINI1, SERTAD1, SERTAD2, SERTAD3, SESN1, SESN2, SESN3, SETD1A, SETD1B, SETD2, SETD3, SETD4, SETD5, SETD6, SETD9,
SETDB1, SETDB2, SETMAR, SETX, SEZ6L2, SF1, SF3A1, SF3A2, SF3A3, SF3B1, SF3B2, SF3B3, SF3B4, SF3B5, SF3B6, SFI1, SFMBT1, SFMBT2, SFN, SFPQ, SFR1, SFRP5, SFSWAP, SFT2D1, SFT2D2,
SFT2D3, SFTPA1, SFXN1, SFXN2, SFXN3, SFXN4, SFXN5, SGF29, SGK1, SGMS1, SGO1, SGO2, SGPL1, SGPP1, SGSH, SGSM2, SGSM3, SGTA, SGTB, SH2B1, SH2B2, SH2B3, SH2D1A, SH2D2A, SH2D3A,
SH2D4B, SH3BGR, SH3BGRL, SH3BGRL2, SH3BGRL3, SH3BP2, SH3GL1, SH3GL3, SH3GLB1, SH3GLB2, SH3TC2, SH3YL1, SHARPIN, SHB, SHBG, SHC1, SHF, SHFL, SHISA7, SHKBP1, SHLD1, SHLD2, SHMT1, SHOC2, SHOX2,
SHPK, SHPRH, SHQ1, SHROOM1, SHTN1, SIAH1, SIAH2, SIDT2, SIGLEC6, SIGLECL1, SIGMAR1, SIK1, SIK2, SIK3, SIKE1, SIL1, SIN3A, SIN3B, SINHCAF, SIPA1, SIPA1L1, SIPA1L3, SIRAL1, SIRAL2, SIRT1,
SIRT2, SIRT3, SIRT4, SIRT5, SIRT6, SIRT7, SIVA1, SIX4, SIX5, SKA1, SKA2, SKA3, SKAP2, SKI, SKIC3, SKIDA1, SKIL, SKINT1L, SKP1, SKP2, SLAIN1, SLAIN2, SLBP, SLC10A3, SLC10A4,
SLC10A7, SLC11A2, SLC12A2, SLC12A4, SLC12A5, SLC12A6, SLC12A7, SLC12A9, SLC13A3, SLC13A4, SLC14A1, SLC15A3, SLC15A4, SLC16A1, SLC16A13, SLC16A5, SLC16A6, SLC16A9, SLC17A3, SLC17A5, SLC17A7, SLC18A1, SLC18A2, SLC18B1, SLC19A1,
SLC19A2, SLC1A4, SLC1A5, SLC20A1, SLC20A2, SLC22A11, SLC22A31, SLC22A4, SLC22A5, SLC23A1, SLC25A1, SLC25A10, SLC25A11, SLC25A12, SLC25A13, SLC25A14, SLC25A15, SLC25A16, SLC25A17, SLC25A19, SLC25A20, SLC25A21, SLC25A22, SLC25A23, SLC25A24,
SLC25A25, SLC25A27, SLC25A28, SLC25A29, SLC25A3, SLC25A30, SLC25A32, SLC25A33, SLC25A35, SLC25A36, SLC25A37, SLC25A38, SLC25A39, SLC25A4, SLC25A40, SLC25A42, SLC25A43, SLC25A44, SLC25A45, SLC25A46, SLC25A5, SLC25A5-AS1, SLC25A51, SLC25A53, SLC25A6,
SLC26A1, SLC26A11, SLC26A2, SLC26A6, SLC27A1, SLC27A2, SLC27A4, SLC27A6, SLC29A1, SLC29A2, SLC29A3, SLC2A1, SLC2A12, SLC2A13, SLC2A3, SLC2A4, SLC2A4RG, SLC2A6, SLC2A8, SLC30A1, SLC30A10, SLC30A3, SLC30A4, SLC30A5, SLC30A6,
SLC30A7, SLC30A9, SLC31A1, SLC31A2, SLC32A1, SLC33A1, SLC33A2, SLC35A1, SLC35A2, SLC35A3, SLC35A4, SLC35A5, SLC35B1, SLC35B2, SLC35B3, SLC35B4, SLC35C1, SLC35D1, SLC35D4, SLC35E1, SLC35E2A, SLC35E2B, SLC35E3, SLC35E4, SLC35F2,
SLC35F5, SLC35F6, SLC35G1, SLC35H1, SLC36A1, SLC36A4, SLC37A3, SLC37A4, SLC38A1, SLC38A10, SLC38A12, SLC38A2, SLC38A5, SLC38A6, SLC38A7, SLC38A9, SLC39A1, SLC39A10, SLC39A11, SLC39A13, SLC39A14, SLC39A3, SLC39A6, SLC39A8, SLC39A9,
SLC3A2, SLC40A1, SLC41A1, SLC43A1, SLC43A3, SLC44A1, SLC44A2, SLC45A3, SLC46A3, SLC48A1, SLC49A4, SLC4A1, SLC4A1AP, SLC4A2, SLC50A1, SLC52A2, SLC5A11, SLC5A3, SLC5A6, SLC60A2, SLC61A1, SLC66A1, SLC66A2, SLC66A3, SLC67A1-AS,
SLC67A2, SLC68A1, SLC6A13, SLC6A16, SLC6A19, SLC6A6, SLC6A8, SLC6A9, SLC71A1, SLC71A2, SLC71A3P, SLC75A1, SLC7A1, SLC7A11, SLC7A5, SLC7A5P1, SLC7A5P2, SLC7A6, SLC7A6OS, SLC7A8, SLC8A2, SLC8B1, SLC9A1, SLC9A2, SLC9A3-OT1,
SLC9A5, SLC9A6, SLC9A8, SLC9B1, SLC9B2, SLC9C2, SLC9D1, SLCO3A1, SLCO4A1, SLEAR, SLF1, SLF2, SLFN11, SLFN12, SLFN13, SLFN14, SLFN5, SLIRP, SLIRP-OT1, SLK, SLMAP, SLMO2-ATP5E, SLTM, SLU7, SLX4,
SLX4IP, SLX9, SMAD2, SMAD3, SMAD4, SMAD5, SMAD5-AS1, SMAD6, SMAD7, SMAP1, SMAP2, SMARCA2, SMARCA4, SMARCA5, SMARCAD1, SMARCAL1, SMARCB1, SMARCC1, SMARCC2, SMARCD1, SMARCD2, SMARCE1, SMC1A, SMC2, SMC3,
SMC4, SMC5, SMC6, SMCHD1, SMCO1, SMCO4, SMCR8, SMDT1, SMG1, SMG5, SMG6, SMG7, SMG7-AS1, SMG8, SMG9, SMIM10, SMIM10L2A, SMIM10L2B, SMIM11, SMIM12, SMIM13, SMIM14, SMIM15, SMIM19, SMIM20,
SMIM24, SMIM26, SMIM29, SMIM3, SMIM7, SMIM8, SMNDC1, SMOX, SMPD1, SMPD2, SMPD3, SMPD4, SMPDL3A, SMS, SMTN, SMU1, SMUG1, SMURF1, SMURF2, SMYD2, SMYD3, SMYD4, SMYD5, SNAI1, SNAI3,
SNAP23, SNAP25, SNAP29, SNAP47, SNAPC1, SNAPC2, SNAPC3, SNAPC4, SNAPC5, SNAPIN, SNAR-B1, SNAR-B2, SNAR-C4, SNAR-E, SNAR-G2, SNCG, SND1, SNED1, SNF8, SNHG1, SNHG10, SNHG11, SNHG12, SNHG15, SNHG20,
SNHG29, SNHG3, SNHG32, SNHG4, SNHG5, SNHG6, SNHG7, SNHG8, SNHG9, SNIP1, SNN, SNORA1, SNORA10, SNORA13, SNORA14B, SNORA15, SNORA16A, SNORA17A, SNORA17B, SNORA18, SNORA20, SNORA21, SNORA22, SNORA24, SNORA25,
SNORA26, SNORA29, SNORA32, SNORA37, SNORA38, SNORA3A, SNORA4, SNORA40, SNORA41, SNORA44, SNORA48, SNORA50C, SNORA52, SNORA53, SNORA54, SNORA57, SNORA5B, SNORA6, SNORA60, SNORA61, SNORA63, SNORA64, SNORA65, SNORA67, SNORA70,
SNORA70E, SNORA70G, SNORA71C, SNORA71D, SNORA71E, SNORA74A, SNORA74B, SNORA78, SNORA7A, SNORA7B, SNORA8, SNORA80B, SNORA81, SNORA84, SNORA9, SNORD10, SNORD101, SNORD104, SNORD105, SNORD110, SNORD113-9, SNORD12, SNORD12B, SNORD12C, SNORD139,
SNORD15A, SNORD16, SNORD18A, SNORD18B, SNORD18C, SNORD1A, SNORD1B, SNORD1C, SNORD2, SNORD20, SNORD24, SNORD25, SNORD26, SNORD27, SNORD28, SNORD29, SNORD30, SNORD31, SNORD32A, SNORD33, SNORD34, SNORD35A, SNORD35B, SNORD36A, SNORD36B,
SNORD42A, SNORD42B, SNORD43, SNORD44, SNORD45A, SNORD45B, SNORD45C, SNORD46, SNORD47, SNORD48, SNORD49A, SNORD49B, SNORD4A, SNORD4B, SNORD5, SNORD50A, SNORD50B, SNORD51, SNORD52, SNORD54, SNORD55, SNORD58A, SNORD58B, SNORD58C, SNORD59A,
SNORD59B, SNORD6, SNORD60, SNORD61, SNORD65, SNORD68, SNORD72, SNORD74, SNORD75, SNORD76, SNORD77, SNORD78, SNORD79, SNORD80, SNORD81, SNORD82, SNORD83A, SNORD87, SNORD88A, SNORD88B, SNORD88C, SNORD90, SNORD93, SNPH, SNRK,
SNRNP200, SNRNP25, SNRNP27, SNRNP35, SNRNP40, SNRNP48, SNRNP70, SNRPA, SNRPA1, SNRPB, SNRPB2, SNRPC, SNRPD1, SNRPD2, SNRPD3, SNRPE, SNRPF, SNRPG, SNRPN, SNTA1, SNTB2, SNU13, SNUPN, SNW1, SNX1,
SNX11, SNX13, SNX14, SNX15, SNX16, SNX17, SNX18, SNX19, SNX2, SNX21, SNX22, SNX24, SNX25, SNX27, SNX29, SNX3, SNX30, SNX32, SNX33, SNX4, SNX5, SNX6, SNX8, SNX9, SOAT1,
SOCS1, SOCS2, SOCS3, SOCS4, SOCS5, SOCS7, SOD1, SOD2, SON, SORBS1, SORD, SORT1, SOS1, SOS2, SOSTDC1, SOX12, SOX18, SOX7, SP1, SP100, SP110, SP140L, SP2, SP3, SP4,
SP5, SP8, SPA17, SPACA9, SPAG17, SPAG4, SPAG5, SPAG5-AS1, SPAG7, SPAG9, SPART-AS1, SPAST, SPATA13, SPATA2, SPATA20, SPATA24, SPATA2L, SPATA33, SPATA4, SPATA6, SPATC1L, SPATS1, SPATS2, SPC24, SPC25,
SPCS1, SPCS2, SPCS3, SPDEF, SPDL1, SPDYC, SPECC1, SPECC1L, SPEF1, SPEG, SPEN, SPEN-AS1, SPG11, SPG21, SPG7, SPHAR, SPHK1, SPHK2, SPI1, SPICE1, SPIDR, SPIN1, SPIN2B, SPIN3, SPIN4,
SPINDOC, SPINK4, SPIRE1, SPMIP3, SPMIP4, SPMIP8, SPN, SPNS1, SPOCD1, SPOP, SPOPL, SPOUT1, SPPL2A, SPPL2B, SPPL3, SPR, SPRED1, SPRED2, SPRING1, SPRR2B, SPRTN, SPRY1, SPRY2, SPRY3, SPRY4,
SPRYD3, SPRYD4, SPRYD7, SPSB1, SPSB2, SPSB3, SPTA1, SPTAN1, SPTBN4, SPTLC1, SPTLC2, SPTSSA, SPTY2D1, SQLE, SQSTM1, SRA1, SRBD1, SRC, SRCAP, SRCIN1, SRD5A1, SRD5A3, SREBF1, SREBF2, SREK1,
SREK1IP1, SRF, SRFBP1, SRGN, SRI, SRM, SRP14, SRP19, SRP54, SRP68, SRP72, SRP9, SRPK1, SRPK2, SRPRA, SRR, SRRD, SRRM1, SRRM2, SRRM3, SRRT, SRSF1, SRSF10, SRSF11, SRSF2,
SRSF3, SRSF4, SRSF5, SRSF6, SRSF7, SRSF8, SRSF9, SRXN1, SS18, SS18L1, SS18L2, SSB, SSBP1, SSBP2, SSBP3, SSBP4, SSH1, SSH2, SSNA1, SSR1, SSR2, SSR3, SSR4, SSR4P1, SSRP1,
SSTR2, SSU72, SSX1, SSX2IP, SSX3, ST13, ST20, ST20-AS1, ST20-MTHFS, ST3GAL1, ST3GAL2, ST3GAL3, ST3GAL4, ST3GAL5, ST6GAL1, ST6GALNAC1, ST6GALNAC4, ST6GALNAC6, ST7, ST7-AS1, ST7-OT3, ST7-OT4, ST7L, ST8SIA4, ST8SIA6,
STAC2, STAG1, STAG2, STAG3, STAG3L2, STAG3L4, STAM, STAM2, STAMBP, STAP2, STAR, STARD10, STARD3, STARD3NL, STARD4, STARD5, STARD7, STARD8, STARD9, STAT1, STAT2, STAT3, STAT5A, STAT5B, STAT6,
STAU1, STAU2, STBD1, STC2, STEAP1, STEAP1B, STEAP3, STEEP1, STIL, STIM1, STIM2, STIMATE, STIMATE-MUSTN1, STING1, STIP1, STK10, STK11, STK11IP, STK16, STK17A, STK17B, STK24, STK25, STK26, STK3,
STK31, STK32C, STK35, STK36, STK38, STK38L, STK4, STK40, STKLD1, STMN1, STMN3, STMP1, STN1, STOM, STOML1, STOML2, STON2, STPG1, STPG2, STRA13, STRADA, STRADB, STRAP, STRBP, STRIP1,
STRIP2, STRN, STRN3, STRN4, STT3A, STT3B, STUB1, STX10, STX12, STX16, STX16-NPEPL1, STX17, STX18, STX1A, STX2, STX3, STX4, STX5, STX6, STX7, STXBP1, STXBP2, STXBP3, STXBP4, STXBP5,
STXBP5L, STXBP6, STYK1, STYX, STYXL1, SUB1, SUCLA2, SUCLG1, SUCLG2, SUCO, SUDS3, SUFU, SUGCT, SUGP1, SUGP2, SUGT1, SUGT1P1, SUGT1P3, SULT1A2, SUMF1, SUMF2, SUMO1, SUMO2, SUMO3, SUN1,
SUN2, SUOX, SUPT16H, SUPT20H, SUPT3H, SUPT4H1, SUPT5H, SUPT6H, SUPT7L, SUPV3L1, SURF1, SURF2, SURF4, SURF6, SUSD1, SUSD3, SUSD6, SUV39H1, SUV39H2, SUZ12, SUZ12P1, SVBP, SVIP, SWI5, SWSAP1,
SWT1, SYAP1, SYCE2, SYCN, SYCP2, SYCP2L, SYDE2, SYF2, SYK, SYMPK, SYN1, SYN2, SYNC, SYNCRIP, SYNGAP1, SYNGR2, SYNGR4, SYNJ1, SYNJ2, SYNJ2BP, SYNJ2BP-COX16, SYNPO2, SYNRG, SYP, SYPL1,
SYS1, SYS1-DBNDD2, SYT10, SYT11, SYT15, SYT3, SYT5, SYT7, SYTL2, SYVN1, SZRD1, SZT2, TAB1, TAB2, TAB3, TACC2, TACC3, TACO1, TADA1, TADA2A, TADA2B, TADA3, TAF1, TAF10, TAF11,
TAF12, TAF13, TAF15, TAF1A, TAF1B, TAF1C, TAF1D, TAF2, TAF3, TAF4, TAF4B, TAF5, TAF5L, TAF6, TAF6L, TAF7, TAF8, TAF9, TAF9B, TAFAZZIN, TAGLN2, TAL1, TALDO1, TAMM41, TANGO2,
TANGO6, TAOK1, TAOK2, TAOK3, TAPBPL, TAPT1, TARBP1, TARBP2, TARDBP, TARS1, TARS2, TAS1R1, TAS2R13, TAS2R19, TAS2R40, TAS2R41, TASL, TASOR, TASOR2, TASP1, TATDN1, TATDN2, TATDN3, TAX1BP1, TAX1BP3,
TBATA, TBC1D10A, TBC1D10B, TBC1D10C, TBC1D13, TBC1D14, TBC1D15, TBC1D16, TBC1D17, TBC1D19, TBC1D2, TBC1D20, TBC1D22A, TBC1D22B, TBC1D23, TBC1D24, TBC1D25, TBC1D3, TBC1D31, TBC1D32, TBC1D3F, TBC1D5, TBC1D7, TBC1D8, TBC1D9B,
TBCA, TBCB, TBCC, TBCCD1, TBCD, TBCE, TBCK, TBK1, TBL1X, TBL1XR1, TBL2, TBL3, TBP, TBPL1, TBX1, TBX18, TBX19, TBX3, TBX6, TBXA2R, TBXAS1, TCAF1, TCAIM, TCEA1, TCEAL8,
TCEAL9, TCEANC, TCEANC2, TCERG1, TCF12, TCF15, TCF25, TCF3, TCF4, TCF7, TCF7L2, TCFL5, TCHP, TCIRG1, TCN2, TCOF1, TCP1, TCP11, TCP11L1, TCP11L2, TCTA, TCTN1, TCTN2, TCTN3, TDG,
TDP1, TDP2, TDRD3, TDRD7, TDRG1, TDRKH, TEAD1, TEAD2, TEAD3, TEAD4, TEC, TECPR1, TECPR2, TECR, TEDC1, TEDC2, TEFM, TEKT3, TEKT4P2, TELO2, TEN1, TEN1-CDK3, TENT2, TENT4A, TENT4B,
TENT5A, TENT5B, TENT5C, TEP1, TEPSIN, TERC, TERF1, TERF2, TERF2IP, TERT, TES, TESC, TESK1, TESK2, TESMIN, TET1, TET2, TEX10, TEX14, TEX19, TEX2, TEX22, TEX261, TEX264, TEX30,
TEX41, TEX9, TF, TFAM, TFAP2C, TFAP4, TFB1M, TFB2M, TFCP2, TFDP1, TFDP2, TFE3, TFEB, TFG, TFIP11, TFPI, TFPT, TFR2, TFRC, TGDS, TGFB1, TGFB2, TGFBR1, TGFBR3, TGFBRAP1,
TGIF2, TGIF2-RAB5IF, TGM2, TGOLN2, TGS1, THADA, THAP1, THAP11, THAP12, THAP2, THAP3, THAP4, THAP5, THAP6, THAP7, THAP7-AS1, THAP8, THAP9, THBS3, THEM4, THEM6, THEMIS2, THG1L, THNSL1, THOC1,
THOC2, THOC3, THOC5, THOC6, THOC7, THOP1, THRAP3, THRB, THRSP, THSD1P1, THSD7A, THUMPD1, THUMPD2, THUMPD3, THYN1, TIA1, TIAL1, TICAM1, TICRR, TIFA, TIGAR, TIGD1, TIGD2, TIGD3, TIGD4,
TIGD5, TIGD6, TIGD7, TIMCC, TIMELESS, TIMM10, TIMM10B, TIMM13, TIMM17A, TIMM17B, TIMM21, TIMM22, TIMM29, TIMM44, TIMM50, TIMM8A, TIMM8B, TIMM9, TIMMDC1, TIMP1, TINF2, TIPARP, TIPARP-AS1, TIPE1, TIPIN,
TIPRL, TJAP1, TJP1, TK1, TK2, TKFC, TKT, TLCD1, TLCD2, TLCD4, TLCD4-RWDD3, TLCD5, TLE2, TLE3, TLE4, TLE5, TLE6, TLK2, TLN1, TLNRD1, TLR3, TLR5, TLR6, TM2D1, TM2D2,
TM4SF19, TM4SF19-DYNLT2B, TM7SF2, TM7SF3, TM9SF1, TM9SF2, TM9SF3, TM9SF4, TMA16, TMA7, TMBIM1, TMBIM4, TMBIM6, TMC6, TMC8, TMCC1, TMCC2, TMCO1, TMCO4, TMCO6, TMED1, TMED10, TMED2, TMED4, TMED5,
TMED7, TMED7-TICAM2, TMED9, TMEM101, TMEM102, TMEM106B, TMEM107, TMEM108, TMEM109, TMEM11, TMEM115, TMEM116, TMEM120A, TMEM120B, TMEM123, TMEM125, TMEM126A, TMEM126B, TMEM127, TMEM128, TMEM129, TMEM131, TMEM131L, TMEM134, TMEM135,
TMEM138, TMEM139, TMEM140, TMEM141, TMEM143, TMEM144, TMEM147, TMEM14A, TMEM14B, TMEM14C, TMEM14EP, TMEM150A, TMEM150B, TMEM156, TMEM158, TMEM160, TMEM161A, TMEM161B, TMEM164, TMEM165, TMEM167A, TMEM167B, TMEM168, TMEM17, TMEM170A,
TMEM170B, TMEM175, TMEM177, TMEM179B, TMEM18, TMEM183A, TMEM183BP, TMEM184B, TMEM184C, TMEM185B, TMEM186, TMEM187, TMEM192, TMEM198, TMEM198B, TMEM200B, TMEM201, TMEM203, TMEM205, TMEM208, TMEM209, TMEM214, TMEM217, TMEM219, TMEM221,
TMEM222, TMEM223, TMEM225, TMEM229B, TMEM230, TMEM231, TMEM234, TMEM237, TMEM238, TMEM242, TMEM244, TMEM245, TMEM248, TMEM25, TMEM250, TMEM253, TMEM255B, TMEM256, TMEM256-PLSCR3, TMEM258, TMEM259, TMEM260, TMEM263, TMEM267, TMEM268,
TMEM273, TMEM277P, TMEM33, TMEM37, TMEM38A, TMEM38B, TMEM39A, TMEM39B, TMEM41A, TMEM41B, TMEM43, TMEM44, TMEM45A, TMEM45B, TMEM47, TMEM50A, TMEM50B, TMEM52, TMEM53, TMEM59, TMEM60, TMEM62, TMEM63A, TMEM63B, TMEM64,
TMEM65, TMEM67, TMEM68, TMEM69, TMEM70, TMEM72-AS1, TMEM74, TMEM79, TMEM80, TMEM86A, TMEM87A, TMEM87B, TMEM8B, TMEM9, TMEM91, TMEM92, TMEM94, TMEM97, TMEM98, TMEM9B, TMLHE, TMOD3, TMPO, TMPPE, TMPRSS9,
TMSB10, TMSB4X, TMT1A, TMT1B, TMTC3, TMTC4, TMUB1, TMUB2, TMX1, TMX2, TMX2-CTNND1, TMX3, TMX4, TNFAIP1, TNFAIP3, TNFAIP8, TNFRSF10A, TNFRSF10A-DT, TNFRSF10B, TNFRSF12A, TNFRSF14, TNFRSF17, TNFRSF1A, TNFRSF1B, TNFRSF21,
TNFRSF8, TNFSF10, TNFSF9, TNIK, TNIP2, TNK2, TNKS, TNKS2, TNNC1, TNNI3, TNPO1, TNPO2, TNPO3, TNRC18, TNRC6A, TNRC6B, TOB1, TOB2, TOB2P1, TOE1, TOGARAM1, TOLLIP, TOM1, TOM1L1, TOM1L2,
TOMM20, TOMM22, TOMM34, TOMM40, TOMM40L, TOMM5, TOMM6, TOMM7, TOMM70, TONSL, TOP1, TOP1MT, TOP2A, TOP2B, TOP3A, TOP3B, TOP6BL, TOPAZ1, TOPBP1, TOPORS, TOR1A, TOR1AIP1, TOR1AIP2, TOR1B, TOR2A,
TOR3A, TOR4A, TOX2, TOX4, TP53, TP53AIP1, TP53BP1, TP53BP2, TP53I13, TP53I3, TP53INP1, TP53INP2, TP53RK, TP53TG1, TPCN1, TPCN2, TPD52L1, TPD52L2, TPGS1, TPGS2, TPH2, TPI1, TPI1P2, TPK1, TPM2,
TPM4, TPMT, TPP1, TPP2, TPPP, TPPP3, TPR, TPRA1, TPRG1L, TPRKB, TPRN, TPST2, TPT1, TPTEP1, TPX2, TRA2A, TRA2B, TRABD, TRABD2A, TRADD, TRAF2, TRAF3IP2, TRAF3IP2-AS1, TRAF4, TRAF5,
TRAF6, TRAF7, TRAFD1, TRAIP, TRAK2, TRAM1, TRAM2, TRAP1, TRAPPC1, TRAPPC10, TRAPPC11, TRAPPC12, TRAPPC13, TRAPPC14, TRAPPC2, TRAPPC2L, TRAPPC3, TRAPPC4, TRAPPC5, TRAPPC6A, TRAPPC6B, TRAPPC8, TRAPPC9, TRDMT1, TRERF1,
TRIAP1, TRIB1, TRIB2, TRIB3, TRIM11, TRIM13, TRIM14, TRIM16, TRIM2, TRIM21, TRIM22, TRIM23, TRIM24, TRIM25, TRIM3, TRIM32, TRIM33, TRIM34, TRIM35, TRIM37, TRIM38, TRIM4, TRIM44, TRIM45, TRIM46,
TRIM5, TRIM56, TRIM58, TRIM59, TRIM6, TRIM6-TRIM34, TRIM62, TRIM65, TRIM68, TRIM69, TRIM72, TRIM8, TRIO, TRIOBP, TRIP10, TRIP11, TRIP12, TRIP13, TRIP4, TRIP6, TRIQK, TRIR, TRIT1, TRMO, TRMT1,
TRMT10A, TRMT10B, TRMT10C, TRMT11, TRMT112, TRMT13, TRMT1L, TRMT2A, TRMT2B, TRMT44, TRMT5, TRMT6, TRMT61A, TRMT61B, TRMU, TRNAU1AP, TRNP1, TRNT1, TROAP, TRPA1, TRPC1, TRPC4AP, TRPM4, TRPM7, TRPS1,
TRPT1, TRPV2, TRPV3, TRRAP, TRUB1, TRUB2, TSACC, TSC1, TSC2, TSC22D1, TSC22D2, TSC22D3, TSC22D4, TSEN15, TSEN2, TSEN34, TSEN54, TSFM, TSG101, TSGA10, TSHR, TSHZ1, TSKS, TSKU, TSLIG2,
TSLIG3A, TSLIG3B, TSLIG3C, TSN, TSNARE1, TSNAX, TSNAX-DISC1, TSNAXIP1, TSPAN13, TSPAN14, TSPAN15, TSPAN17, TSPAN3, TSPAN31, TSPAN32, TSPAN4, TSPAN8, TSPEAR-AS2, TSPO, TSPOAP1, TSPYL1, TSPYL2, TSPYL4, TSPYL6, TSR1,
TSR2, TSR3, TSSC4, TSSK6, TST, TSTD2, TTBK2, TTC1, TTC12, TTC13, TTC14, TTC16, TTC17, TTC19, TTC21A, TTC21B, TTC23, TTC23L, TTC27, TTC28-AS1, TTC29, TTC3, TTC31, TTC32, TTC33,
TTC38, TTC39B, TTC4, TTC41P, TTC7A, TTC9C, TTF1, TTF2, TTI1, TTI2, TTK, TTLL1, TTLL11, TTLL12, TTLL13, TTLL4, TTLL5, TTLL6, TTPAL, TTR, TTYH2, TTYH3, TUBA1A, TUBA1B, TUBA1C,
TUBA4A, TUBA4B, TUBB1, TUBB2A, TUBB3, TUBB4B, TUBB6, TUBD1, TUBE1, TUBG1, TUBGCP3, TUBGCP4, TUBGCP5, TUBGCP6, TUFM, TUFT1, TUG1, TULP2, TULP3, TUSC2, TUSC3, TUT1, TVP23B, TVP23C, TVP23C-CDRT4,
TWF1, TWF2, TWNK, TWSG1, TXLNA, TXLNG, TXN, TXN2, TXNDC11, TXNDC12, TXNDC15, TXNDC16, TXNDC17, TXNDC2, TXNDC5, TXNDC9, TXNIP, TXNL1, TXNL4A, TXNL4B, TXNRD1, TXNRD2, TXNRD3, TYK2, TYMS,
TYMSOS, TYROBP, TYW1, TYW1B, TYW2, TYW3, TYW5, U2AF1, U2AF1L4, U2AF2, U2SURP, UAP1, UAP1L1, UBA1, UBA2, UBA3, UBA52, UBA6, UBA7, UBAC1, UBAC2, UBAC2-AS1, UBALD1, UBALD2, UBAP1,
UBAP2, UBAP2L, UBASH3A, UBB, UBC, UBE2A, UBE2B, UBE2D1, UBE2D2, UBE2D3, UBE2D4, UBE2E1, UBE2E3, UBE2F, UBE2F-SCLY, UBE2G1, UBE2G2, UBE2H, UBE2I, UBE2J1, UBE2J2, UBE2K, UBE2L3, UBE2L6, UBE2N,
UBE2O, UBE2Q1, UBE2Q2, UBE2Q2P1, UBE2R2, UBE2S, UBE2T, UBE2V1, UBE2V2, UBE2W, UBE2Z, UBE3A, UBE3B, UBE3C, UBE3D, UBE4A, UBE4B, UBFD1, UBIAD1, UBL3, UBL4A, UBL5, UBL7, UBLCP1, UBN1,
UBN2, UBOX5, UBP1, UBQLN1, UBQLN2, UBQLN4, UBR1, UBR2, UBR3, UBR4, UBR5, UBR7, UBTD1, UBTD2, UBTF, UBXN1, UBXN10, UBXN11, UBXN2A, UBXN2B, UBXN4, UBXN6, UBXN7, UBXN8, UCA1,
UCHL5, UCK1, UCK2, UCKL1, UCP2, UEVLD, UFC1, UFD1, UFL1, UFM1, UFSP1, UFSP2, UGCG, UGDH, UGGT1, UGGT2, UGP2, UGT8, UHMK1, UHRF1, UHRF2, UIMC1, ULBP1, ULBP2, ULBP3,
ULK1, ULK3, ULK4, UMPS, UNC119, UNC119B, UNC13B, UNC13D, UNC45A, UNC50, UNC5B, UNC79, UNC93B1, UNG, UNK, UNKL, UPF1, UPF2, UPF3B, UPP1, UPRT, UQCC1, UQCC2, UQCC3, UQCC5,
UQCC6, UQCR10, UQCR11, UQCRB, UQCRC1, UQCRC2, UQCRFS1, UQCRH, UQCRQ, URB1, URB1-DT, URB2, URGCP, URGCP-MRPS24, URM1, UROD, UROS, USB1, USE1, USF1, USF2, USF3, USH1G, USO1, USP1,
USP10, USP11, USP12, USP14, USP15, USP16, USP18, USP19, USP2, USP20, USP21, USP22, USP24, USP25, USP27X, USP28, USP3, USP30, USP31, USP32, USP33, USP34, USP35, USP36, USP37,
USP38, USP39, USP4, USP40, USP42, USP45, USP46, USP47, USP48, USP49, USP5, USP51, USP53, USP6NL, USP7, USP8, USP9X, USPL1, UTP11, UTP14A, UTP15, UTP18, UTP20, UTP23, UTP25,
UTP3, UTP4, UTP6, UTS2, UTS2B, UVRAG, UVSSA, UXS1, UXT, VAC14, VAMP1, VAMP3, VAMP4, VAMP5, VAMP8, VANGL1, VANGL2, VAPA, VAPB, VASN, VASP, VAT1, VAV1, VAV2, VBP1,
VCF1, VCF2, VCL, VCP, VCPIP1, VCPKMT, VDAC1, VDAC2, VDAC3, VDR, VEGFA, VEGFB, VEZF1, VEZT, VGF, VGLL4, VHL, VILL, VIM, VIPAS39, VIRMA, VKORC1, VKORC1L1, VMA12, VMA21,
VMA22, VMAC, VMP1, VOPP1, VPS11, VPS13A, VPS13B, VPS13C, VPS13D, VPS16, VPS18, VPS25, VPS26A, VPS26B, VPS26C, VPS28, VPS29, VPS33A, VPS33B, VPS35, VPS35L, VPS36, VPS37A, VPS37B, VPS37C,
VPS37D, VPS39, VPS41, VPS45, VPS4A, VPS4B, VPS50, VPS53, VPS54, VPS72, VPS8, VPS9D1, VRK1, VRK2, VRK3, VSIG10L, VSIG8, VSIR, VTA1, VTI1A, VTI1B, VTN, VTRNA1-1, VTRNA1-2, VTRNA1-3,
VTRNA2-1, VWA1, VWA5A, VWA8, VWDE, WAC, WAPL, WARS1, WARS2, WASF1, WASF2, WASF3, WASH2P, WASHC2A, WASHC2C, WASHC3, WASHC4, WASHC5, WASL, WBP1, WBP11, WBP1L, WBP2, WBP4, WDCP,
WDFY1, WDFY2, WDFY3, WDFY3-AS2, WDHD1, WDPCP, WDR1, WDR11, WDR12, WDR13, WDR18, WDR19, WDR20, WDR24, WDR25, WDR26, WDR27, WDR3, WDR31, WDR33, WDR35, WDR36, WDR37, WDR38, WDR4,
WDR41, WDR43, WDR44, WDR45, WHRN, XTBD1, YJU2, YJU2B, YWHAH-AS1, ZBED11, ZBED8L, ZFTA, ZFTRAF1, ZNF22-AS1, ZNF473CR, ZNG1C, ZNG1E, ZNRD2

Gene list: IRF1
interferon regulatory factor 1. IRF1 encodes interferon regulatory factor 1, a member of the interferon regulatory transcription factor (IRF) family. IRF1 serves as an activator of interferons alpha and beta transcription, and in mouse it has been shown to be required for double-stranded RNA induction of these genes. IRF1 also functions as a transcription activator of genes induced by interferons alpha, beta, and gamma. Further, IRF1 has been shown to play roles in regulating apoptosis and tumor-suppressoion. [provided by RefSeq, Jul 2008] (NCBI Entrez Gene Database, 3659)
Link: http://www.ncbi.nlm.nih.gov/gene/3659
